Organism: Homo sapiens
Source: Harmonizome dataset GO Cellular Component Annotations 2015
Set type: cellular component

Genes (12):
TMEM114, PALM, CLDN4, CXADR, TJP1, FZD6, PRICKLE2, MTCL1, JUP, NEDD4, OCLN, MPDZ

Gene set: apicolateral plasma membrane
The apical end of the lateral plasma membrane of epithelial cells. (Gene Ontology, GO_0016327)
Link: http://amigo.geneontology.org/amigo/term/GO:0016327
